Organism: Homo sapiens
Source: TransmiR v3, ChIP-seq

Level 1: binding at a predicted promoter (196):
hsa-mir-4522, hsa-mir-3145, hsa-mir-3138, hsa-mir-616, hsa-mir-4440, hsa-mir-11401, hsa-mir-6772, hsa-mir-6744, hsa-mir-7-3, hsa-mir-6787, hsa-mir-6762, hsa-mir-5190, hsa-mir-6806, hsa-mir-3176, hsa-mir-6789, hsa-mir-4706, hsa-mir-4678, hsa-mir-604, hsa-mir-6730, hsa-mir-3064, hsa-mir-6842, hsa-mir-4449, hsa-mir-3622b, hsa-mir-6750, hsa-mir-621,
hsa-mir-1302-3, hsa-mir-4669, hsa-mir-12136, hsa-mir-6775, hsa-mir-7161, hsa-mir-655, hsa-mir-6859-2, hsa-mir-1185-2, hsa-mir-3180-5, hsa-mir-326, hsa-mir-6867, hsa-mir-5093, hsa-mir-562, hsa-mir-548v, hsa-mir-4696, hsa-mir-3122, hsa-mir-4718, hsa-mir-6825, hsa-mir-4638, hsa-mir-4726, hsa-mir-4642, hsa-mir-3150b, hsa-mir-1271, hsa-mir-5192, hsa-mir-3649,
hsa-mir-181b-2, hsa-mir-4503, hsa-mir-5696, hsa-mir-1200, hsa-mir-12128, hsa-mir-3622a, hsa-mir-487b, hsa-mir-4521, hsa-mir-6889, hsa-mir-4746, hsa-mir-3675, hsa-mir-4757, hsa-mir-9-3, hsa-mir-4793, hsa-mir-340, hsa-mir-4660, hsa-mir-6505, hsa-mir-8082, hsa-mir-5707, hsa-mir-3180-1, hsa-mir-130b, hsa-mir-548s, hsa-mir-371b, hsa-mir-642a, hsa-mir-2682,
hsa-mir-6872, hsa-mir-2467, hsa-mir-10398, hsa-mir-1296, hsa-mir-3155a, hsa-mir-3163, hsa-mir-153-1, hsa-mir-4734, hsa-mir-4742, hsa-mir-1538, hsa-mir-10395, hsa-mir-3159, hsa-mir-922, hsa-mir-5690, hsa-mir-544a, hsa-mir-1827, hsa-mir-422a, hsa-mir-563, hsa-mir-7976, hsa-mir-26b, hsa-mir-3664, hsa-mir-3605, hsa-mir-197, hsa-mir-1184-1, hsa-mir-612,
hsa-mir-1225, hsa-mir-4672, hsa-mir-6796, hsa-mir-6784, hsa-mir-339, hsa-mir-4681, hsa-mir-661, hsa-mir-5703, hsa-mir-3913-2, hsa-mir-4468, hsa-mir-3680-2, hsa-mir-4779, hsa-mir-7973-1, hsa-mir-6080, hsa-mir-4751, hsa-mir-381, hsa-mir-6753, hsa-mir-4728, hsa-mir-107, hsa-mir-12122, hsa-mir-1256, hsa-mir-6749, hsa-mir-6752, hsa-mir-4785, hsa-mir-1208,
hsa-mir-1302-10, hsa-mir-5004, hsa-mir-455, hsa-mir-5194, hsa-mir-5787, hsa-mir-301b, hsa-mir-8075, hsa-mir-6883, hsa-mir-10397, hsa-mir-564, hsa-mir-568, hsa-mir-626, hsa-mir-1227, hsa-mir-885, hsa-mir-1289-1, hsa-mir-4747, hsa-mir-6513, hsa-mir-548h-2, hsa-mir-549a, hsa-mir-3912, hsa-mir-4640, hsa-mir-4658, hsa-mir-589, hsa-mir-5587, hsa-mir-889,
hsa-mir-4633, hsa-mir-1301, hsa-mir-6835, hsa-mir-146b, hsa-mir-3132, hsa-mir-6745, hsa-mir-4520-2, hsa-mir-3921, hsa-mir-6814, hsa-mir-153-2, hsa-mir-146a, hsa-mir-3913-1, hsa-mir-3134, hsa-mir-181a-2, hsa-mir-5047, hsa-mir-632, hsa-mir-9898, hsa-mir-606, hsa-mir-1284, hsa-mir-9986, hsa-mir-539, hsa-mir-12130, hsa-mir-1185-1, hsa-mir-4784, hsa-mir-5589,
hsa-mir-1243, hsa-mir-4796, hsa-mir-12118, hsa-mir-548aw, hsa-mir-5693, hsa-mir-5197, hsa-mir-4441, hsa-mir-4437, hsa-mir-4526, hsa-mir-595, hsa-mir-938, hsa-mir-3180-4, hsa-mir-219a-1, hsa-mir-101-2, hsa-mir-1228, hsa-mir-3148, hsa-mir-486-1, hsa-mir-3142, hsa-mir-1234, hsa-mir-608, hsa-mir-3925

Level 2: binding at a promoter supported by high-throughput data (154):
hsa-mir-7111, hsa-mir-6803, hsa-mir-6781, hsa-mir-499a, hsa-mir-6849, hsa-mir-208b, hsa-mir-1304, hsa-mir-4470, hsa-mir-4720, hsa-mir-4707, hsa-mir-192, hsa-mir-375, hsa-mir-320a, hsa-mir-1914, hsa-mir-579, hsa-mir-4744, hsa-mir-4444-1, hsa-mir-3140, hsa-mir-941-4, hsa-mir-30b, hsa-mir-630, hsa-mir-4782, hsa-mir-3680-1, hsa-mir-548a-3, hsa-mir-5001,
hsa-mir-4519, hsa-mir-6511a-1, hsa-mir-4723, hsa-mir-6840, hsa-mir-21, hsa-mir-640, hsa-mir-6812, hsa-mir-939, hsa-mir-636, hsa-mir-1322, hsa-mir-5000, hsa-mir-3192, hsa-mir-30d, hsa-mir-6848, hsa-mir-3662, hsa-mir-6816, hsa-mir-3150a, hsa-mir-3115, hsa-mir-3646, hsa-mir-30c-1, hsa-mir-576, hsa-mir-6846, hsa-mir-578, hsa-mir-6797, hsa-mir-4467,
hsa-mir-5089, hsa-mir-4721, hsa-mir-6838, hsa-mir-4646, hsa-mir-6084, hsa-mir-544b, hsa-mir-4448, hsa-mir-324, hsa-mir-5591, hsa-mir-4485, hsa-mir-6804, hsa-mir-3130-2, hsa-mir-5090, hsa-mir-6070, hsa-mir-2116, hsa-mir-6776, hsa-mir-1226, hsa-mir-586, hsa-mir-5091, hsa-mir-4453, hsa-mir-4451, hsa-mir-933, hsa-mir-5094, hsa-mir-4506, hsa-mir-6843,
hsa-mir-3146, hsa-mir-4435-1, hsa-mir-6862-1, hsa-mir-3651, hsa-mir-6869, hsa-mir-4438, hsa-mir-4786, hsa-mir-591, hsa-mir-6884, hsa-mir-1253, hsa-mir-3177, hsa-mir-580, hsa-mir-6878, hsa-mir-3121, hsa-mir-6866, hsa-mir-554, hsa-mir-1236, hsa-mir-3157, hsa-mir-6817, hsa-mir-3189, hsa-mir-30e, hsa-mir-6805, hsa-mir-491, hsa-mir-194-2, hsa-mir-1268b,
hsa-mir-3652, hsa-mir-6837, hsa-mir-4434, hsa-mir-1292, hsa-mir-6859-3, hsa-mir-6511b-1, hsa-mir-4435-2, hsa-mir-647, hsa-mir-1288, hsa-mir-877, hsa-mir-762, hsa-mir-6514, hsa-mir-6759, hsa-mir-4727, hsa-mir-6877, hsa-mir-5697, hsa-mir-2277, hsa-mir-4774, hsa-mir-3128, hsa-mir-941-2, hsa-mir-33a, hsa-mir-6125, hsa-mir-6511b-2, hsa-mir-4777, hsa-mir-6827,
hsa-mir-3692, hsa-mir-6862-2, hsa-mir-6766, hsa-mir-1278, hsa-mir-1293, hsa-mir-3160-1, hsa-mir-5010, hsa-mir-4765, hsa-mir-6515, hsa-mir-4722, hsa-mir-548at, hsa-mir-1303, hsa-mir-941-5, hsa-mir-6770-1, hsa-mir-941-3, hsa-mir-6516, hsa-mir-548ar, hsa-mir-2909, hsa-mir-5009, hsa-mir-558, hsa-mir-941-1, hsa-mir-4651, hsa-mir-3611, hsa-mir-4512, hsa-mir-1908,
hsa-mir-548o-2, hsa-mir-4644, hsa-mir-6512, hsa-mir-6802

Transcription factor: ZNF219 (zinc finger protein 219)
